Disease: agammaglobulinemia 1
Species: Homo sapiens
Database: Rat Genome Database disease ontology annotations
Description: An agammaglobulinemia that has material basis in homozygous or compound heterozygous mutation in the mu heavy-chain gene (IGHM) on chromosome 14q32.
Identifier: DOID:0081136
Synonyms: Agammaglobulinemia 1, Autosomal Recessive; AGM1; autosomal recessive agammaglobulinemia due to IGHM defect
Parent terms: is a autosomal recessive disease; is a agammaglobulinemia
Evidence codes: IAGP association of genotype and phenotype

Genes annotated directly (2):
- BTK (Bruton tyrosine kinase): IAGP from ClinVar; IAGP from ClinVar PMID:11668622; IAGP from ClinVar PMID:15661032; 1 more
- IGHM (immunoglobulin heavy constant mu): IAGP from ClinVar; IAGP from OMIM
